DCAF16 (Homo sapiens): relations recorded in curated interaction databases

DCAF16 interacts with ACACB (BioGRID) [PMID 37689310]; ARHGAP19 (IntAct/BioGRID) [PMID 28514442, 33961781]; BARD1 (BioGRID) [PMID 22990118]; BMP4 (IntAct/BioGRID) [PMID 28514442, 33961781]; BNIP5 (BioGRID) [PMID 33961781]; BRD4 (BioGRID) [PMID 31209349]; C5orf24 (IntAct/BioGRID) [PMID 28514442, 33961781]; CCDC140 (BioGRID) [PMID 33961781]; CDC14B (BioGRID) [PMID 33961781]; CIAO3 (BioGRID) [PMID 33961781]; COPS5 (IntAct/BioGRID) [PMID 21145461, 37689310]; COPS6 (IntAct/BioGRID) [PMID 19295130, 21145461]; COPS7A (BioGRID) [PMID 37689310]; CSNK1G2 (IntAct/BioGRID) [PMID 28514442, 33961781]; CUL4A (IntAct/BioGRID) [PMID 16949367, 19295130, 21145461, 31973889, 35831314, 37689310]; CUL4B (IntAct/BioGRID) [PMID 21145461, 31973889, 33961781]; DCAF4 (BioGRID) [PMID 30945288]; DCAF8 (BioGRID) [PMID 35831314]; DDA1 (BioGRID) [PMID 19295130]; DDB1 (BioGRID) [PMID 16949367, 35271311, 37689310]; DEF6 (IntAct/BioGRID) [PMID 26186194, 28514442, 33961781]; DGKG (BioGRID) [PMID 33961781]; DUSP5 (BioGRID) [PMID 28675297]; ECT2 (BioGRID) [PMID 22990118]; EGLN3 (BioGRID) [PMID 26972000].
DCAF16 interacts with EN1 (BioGRID) [PMID 33961781]; FGF11 (BioGRID) [PMID 33961781]; FGF12 (BioGRID) [PMID 33961781]; FGL1 (IntAct/BioGRID) [PMID 26186194, 28514442, 33961781]; FKBP1A (BioGRID) [PMID 31209349]; FLNA (BioGRID) [PMID 37689310]; GLMN (BioGRID) [PMID 33961781]; GPS1 (BioGRID) [PMID 33961781]; GREM2 (BioGRID) [PMID 33961781]; KPRP (BioGRID) [PMID 37689310]; LDLRAP1 (BioGRID) [PMID 26186194]; LMBR1L (BioGRID) [PMID 31073040]; PIP4K2C (BioGRID) [PMID 33961781]; PLEKHA4 (BioGRID) [PMID 31091453]; PLEKHJ1 (BioGRID) [PMID 33961781]; PRMT1 (IntAct/BioGRID) [PMID 23455924]; PRMT6 (IntAct/BioGRID) [PMID 23455924]; PRPS1 (BioGRID) [PMID 33961781]; PSD2 (BioGRID) [PMID 33961781]; PTPDC1 (BioGRID) [PMID 28675297]; RBPJ (IntAct/BioGRID) [PMID 26186194, 28514442, 33961781]; RPS27A (BioGRID) [PMID 33961781]; SFRP4 (IntAct/BioGRID) [PMID 26186194, 28514442, 33961781]; SMAD7 (BioGRID) [PMID 33961781]; SMOC1 (BioGRID) [PMID 33961781].
DCAF16 interacts with SP110 (BioGRID) [PMID 31753913]; SPANXN4 (BioGRID) [PMID 33961781]; SPIN4 (BioGRID) [PMID 33636084, 33961781]; SYT2 (BioGRID) [PMID 33961781]; TCEANC2 (IntAct/BioGRID) [PMID 28514442, 33961781]; TGIF2LY (IntAct/BioGRID) [PMID 28514442, 33961781]; TRIM41 (IntAct/BioGRID) [PMID 28514442]; TULP3 (IntAct/BioGRID) [PMID 28514442, 33187986, 33961781]; TXNIP (IntAct/BioGRID) [PMID 28514442, 33961781]; UBA52 (BioGRID) [PMID 33961781]; UBB (BioGRID) [PMID 33961781]; UBC (BioGRID) [PMID 33961781]; ZBTB44 (IntAct/BioGRID) [PMID 26186194, 28514442]; ZNF414 (IntAct/BioGRID) [PMID 28514442, 33961781]; ZNF784 (BioGRID) [PMID 33961781].
DCAF16 is in a complex with CUL4A (IntAct) [PMID 14681455, 16949367, 33636084, 34720086]; CUL4B (IntAct) [PMID 14681455, 16949367, 33636084, 34720086]; DDB1 (IntAct) [PMID 14681455, 16949367, 33636084, 34720086]; RBX1 (IntAct) [PMID 14681455, 16949367, 33636084, 34720086].